# cellular amino acid metabolic process (GO:0006520)

Organism: Drosophila melanogaster
Source: FlyEnrichr library GO Biological Process GeneRIF
Set type: genes linked to the term through PubMed papers that mention both

Genes (10):
- Rcd-1 (Required for cell differentiation 1)
- bam (bag of marbles)
- E2f1 (E2F transcription factor 1)
- numb (numb)
- Ykt6 (YKT6 v-SNARE)
- shg (shotgun)
- twin (twin)
- Sirt4 (Sirtuin 4)
- fra (frazzled)
- pon (partner of numb)
